# Xpc (xeroderma pigmentosum, complementation group C)

Organism: Mus musculus
Source: RegNetwork

Targets (19):
Ccnh, Cdk7, Cetn2, Ddb1, Ddb2, Ercc2, Ercc3, Ercc5, Ercc8, Gtf2h3, Gtf2h4, Mnat1, Ogg1, Pold1, Pou5f1, Rad23b, Rpa1, Rpa2, Rpa3
